Organism: Mus musculus
Source: Gene Ontology annotations
Aspect: biological process
Evidence codes: IMP mutant phenotype; ISO sequence orthology; ISS sequence or structural similarity

Genes annotated directly (4):
- Cacna1a (calcium channel, voltage-dependent, P/Q type, alpha 1A subunit): acts upstream of or within, IMP PMID:16474392
- Cacna2d2 (calcium channel, voltage-dependent, alpha 2/delta subunit 2): acts upstream of or within, IMP PMID:16474392
- Nlgn3 (neuroligin 3): involved in, ISS; ISO
- Pten (phosphatase and tensin homolog): involved in, IMP PMID:17706614

Further genes annotated to more specific terms (2):
- Chat (choline O-acetyltransferase)
- Edn1 (endothelin 1)

GO term: rhythmic synaptic transmission
Any process involved in the generation of rhythmic, synchronous synaptic inputs in a neural circuit.
Identifier: GO:0060024
Parent terms: is a modulation of chemical synaptic transmission
Child terms with annotated genes: rhythmic excitation (2)
